microRNA set: TRAF2
Species: Homo sapiens
Database: miEAA, miRTarBase mature

microRNAs (19):
hsa-miR-1976 hsa-miR-3120-3p hsa-miR-34a-5p hsa-miR-3690 hsa-miR-371a-5p hsa-miR-4254 hsa-miR-4279 hsa-miR-4519 hsa-miR-4530 hsa-miR-4695-5p hsa-miR-4722-5p hsa-miR-5008-5p hsa-miR-502-5p hsa-miR-5088-3p hsa-miR-6081 hsa-miR-6165 hsa-miR-6851-3p hsa-miR-6886-3p hsa-miR-892b
